Transcription factor: DMTF1 (cyclin D binding myb like transcription factor 1)
Species: Homo sapiens
Database: ChEA3 tissue library, brain
Content: genes co-expressed with the factor in samples of this tissue

Co-expressed genes (300):
ASTN2, ZSCAN30, CYSLTR1, MORC4, DDX5, PARP15, TIGD1, FRK, MIPOL1, CHD9, FAM241A, RPAP2, ZNF471, ORC4, SFT2D2, LDHAL6CP, ABCC9, CFAP69, HTN1, RDH16, SEPTIN7, INTU, ZNF638, OPHN1, NXNL2,
ZC3H11D, TECRL, REV3L, PPIP5K2, REXO1L1P, RP11-572P18.1, AKR1B15, CDC42BPA, TPH2, SHISA9, TRAPPC3L, TMEM212, AP002962.1, RP11-749H20.3, ATP10B, RIMKLB, RP11-153M7.3, WDPCP, FSIP2, EIF4E, EPPIN, DELEC1, ARHGAP15, ANKRD10, GADL1,
OGA, BLOC1S6, UBA6, SRSF6, ZNF562, DCLRE1C, TCF4, POTEC, CLN5, PDS5B, THUMPD1, AL023806.1, FCRL5, BAZ2B, MCTP2, PUS7L, XAF1, ERVW-1, PUM2, BCLAF1, DNAJC10, EPM2AIP1, LCLAT1, SRGAP2C, HTRA4,
IGFL4, HTN3, ZNF292, APOL4, UGGT2, KYNU, ATP9B, SULT1B1, KCNE4, CTD-2554C21.2, EFCAB3, MMS22L, FRYL, SLC22A25, CAPS2, N4BP2L2, ODF2L, ANKRD36C, RP11-526A4.1, LINC02898, CFLAR, TRPM7, ALPK1, STMN1, KMT2C,
POGZ, EFHC1, WSB1, RP11-453N18.1, NOPCHAP1, TCAF2, PPP1R12A, CCDC14, ARID4A, TMEM45A, CHD1, SREK1, SNRPGP10, PCMTD2, KANSL1L, ZNF644, RP11-203I2.2, TMEM182, SPATA6L, CACNB2, CLK1, CCDC88A, ASB3, TEX35, TFPI,
MORF4L1, PCDHA4, SOD2, UBR2, ASB4, SZT2, FNTA, TBC1D8B, SULT1C5P, PHIP, TTC3, SHC4, DYNC2H1, ACSM2A, ADAM32, TP53BP1, SHPRH, JMJD1C, C6orf62, REL, OGT, BNIP3L, KLHL28, CYSLTR2, EYS,
POC1B, KLF8, ZMYM2, CSNK1A1, CALM2, HAT1, WTAP, RP1-76C18.1, NUP107, PTPRZ1, AC008072.1, DCUN1D4, MARCKS, NEDD4, ADH4, PATE4, TOP2B, ANKRD20A19P, RBM5, KPNA5, DPYSL2, PPP1CB, MYLK3, VPS13B, ATRX,
KMT2E, MATR3, SAR1B, RNF217, GALR1, THOC2, PNISR, KCNV1, IGDCC4, RGPD6, SRGAP2B, USP47, CCDC169, MAB21L3, ACSM2B, SPTLC3, CPLANE1, CENPC, MDM4, RIF1, NEMF, CAMK2D, RSPRY1, ETNK1, ANKRD36,
GPBP1, BMS1P1, FBXO15, C3orf70, FAM228B, DPY19L2, AKAP13, ATOSA, ANKRD36BP2, CLEC4E, CCDC122, SLFN12L, CREB5, RP11-484L7.2, RGPD5, ZNF286A, ZMAT1, ACOT11, NFIA, SNX13, C1orf56, BIRC6, CCDC66, NBPF14, EFCAB6,
ZNF224, CEP350, PCMTD1, USP9Y, POU5F2, TMEM33, TPTEP1, NHSL1, CCDC125, CCNT2, NLGN1, MPDZ, INO80D, RP11-460G11.2, GLYATL1, SF3B1, MPPED2, SCART1, LGI1, ABCA9, RP4-635E18.9, FAM231D, AGO3, UBE2W, RASEF,
ZNF518B, SNX14, FNIP1, SSBP2, RP11-568K15.1, RP11-455G16.1, C4BPB, RESF1, ZNF37A, ZNF451, SLC15A2, SAR1A, RP11-536C10.3, PCM1, CSPG4P12, P2RY14, TMEM41B, CFAP54, CA5B, ZNF781, FAM171B, HMGCS1, SEC22B, RANBP17, ZPBP2,
ZNF519, HBP1, KLRD1, NSD3, C2CD5, ARID1B, ITGB8, SNTG1, MTERF1, PHC3, TLK1, SLC35F1, SETD2, MYORG, SMG1, SLC44A1, RP11-124L9.2, CCDC30, PRKD3, TIA1, DYNAP, SOX6, INTS6, NBPF10, GGNBP1
